Gene set: PC(20:2(11Z,14Z)/18:3(6Z,9Z,12Z))
Species: Homo sapiens
Database: Harmonizome dataset HMDB Metabolites of Enzymes
Link: http://www.hmdb.ca/metabolites/HMDB08337
Set type: metabolite
Association: protein-metabolite associations by manual literature curation
Measurement: association by literature curation

Genes (77):
ATP8B2, ATP8A1, ATP10D, PLSCR1, PLA2G4B, PLA2G2C, PLA2G4C, PLD6, PLA2G2F, PCYT1B, BDH1, PITPNM2, ARFGAP1, PLB1, PNPLA6, PLA2G6, ATP10A, PLTP, PLSCR5, ATP8B4, PLA2G4E, PITPNM1, PLA2G1B, PLA2G2D, LCAT,
PEMT, SCGB1A1, ATP8A2, CLC, ABCB4, APOA5, PITPNB, PLA2G4F, PLA2G2E, LPCAT3, PLA2G15, PLSCR3, ATP8B1, ATP11A, ATP10B, PLA2G3, CHKA, PEBP4, PLA2G12B, PLD4, PCTP, PLD2, PLSCR4, PLD3, PITPNM3,
PLA2G12A, ATP11C, ATP8B3, LYPLA2, LPCAT1, PLA2G10, SGMS2, PTDSS1, PLA2G4D, PLSCR2, ATP9A, LRAT, MOGAT2, LYPLA1, ATP11B, PLD1, LPCAT2, PCYT1A, PLA2G5, PLCD3, PLA2G2A, CEPT1, PEBP1, SGMS1, CHPT1,
PLA2G4A, PITPNA
